Organism: Caenorhabditis elegans
Source: WormBase phenotype annotations
Further genes annotated only to more specific terms: 1044

Genes whose perturbation gives this phenotype (18):
- aap-1 (SH2 domain-containing protein): (RNAi) WBPaper00005614
- aat-6 (Amino acid transporter protein 6): (RNAi) WBPaper00055920
- fer-7: (allele) WB:WBVar00087753
- fzr-1 (Fizzy-related protein homolog): (RNAi) WBPaper00005137
- gtbp-1 (Ras GTPase-activating protein-binding protein gtbp-1): (allele) WBPaper00045772
- ist-1 (IRS-type PTB domain-containing protein): (RNAi) WBPaper00005614
- pept-1 (Peptide transporter family 1): (allele) WBPaper00055920
- snf-5 (Sodium-dependent transporter snf-5): (RNAi) WBPaper00055920
- spe-29 (uncharacterized protein): (allele) WB:WBVar00088041
- sqv-1 (UDP-glucuronate decarboxylase): (allele) WBPaper00003405
- sqv-2 (Beta-1,3-galactosyltransferase sqv-2): (allele) WBPaper00003405
- sqv-3 (Xylosylprotein 4-beta-galactosyltransferase): (allele) WBPaper00003405
- sqv-4 (UDP-glucose 6-dehydrogenase): (allele) WBPaper00003405
- sqv-5 (Chondroitin sulfate synthase sqv-5;Hexosyltransferase): (allele) WBPaper00003405
- sqv-6 (Xylosyltransferase sqv-6;protein xylosyltransferase): (allele) WBPaper00003405
- sqv-7 (UDP-sugar transporter sqv-7): (allele) WBPaper00003405
- sqv-8 (Galactosylgalactosylxylosylprotein 3-beta-glucuronosyltransferase sqv-8): (allele) WBPaper00003405
- tat-1 (Phospholipid-transporting ATPase tat-1): (RNAi) WBPaper00032240

Phenotype: hermaphrodite sterile
Hermaphrodites fail to generate viable self-progeny and/or cross-progeny.
Identifier: WBPhenotype:0000694
Parent terms: is a sterile; is a hermaphrodite fertility reduced
Child terms with annotated genes: hermaphrodite sperm fertilization defective (19); maternal sterile (1006); hermaphrodite self sterile (43)
